Organism: Mus musculus
Source: miEAA, miRWalk GO mature

microRNAs (2):
- mmu-miR-34b-5p
- mmu-miR-7b-5p

microRNA set: GO0031694 alpha 2a adrenergic receptor binding
